GO term: single base insertion or deletion binding
Species: Gallus gallus
Database: Gene Ontology annotations
Description: Binding to a double-stranded DNA region containing a single base insertion or deletion.
Identifier: GO:0032138
Parent terms: is a DNA insertion or deletion binding
Child terms with annotated genes: single guanine insertion binding (3); single thymine insertion binding (2)
Aspect: molecular function
Evidence codes: IEA electronic annotation

Genes annotated directly (1):
- PMS2 (PMS1 homolog 2, mismatch repair system component): enables, IEA

Further genes annotated to more specific terms (3):
MSH3, MSH6, MSH2
